Set: interstitial cell
Species: Homo sapiens
Database: Harmonizome dataset TISSUES Curated Tissue Protein Expression Evidence Scores
Description: The cells of the connective tissue of the ovary and testis (Leydig cells), which furnish the internal secretion of those structures. (BRENDA Tissue and Enzyme Source Ontology, BTO_0004238)
Set type: tissue
Association: protein-tissue associations by integrating evidence from manual literature curation
Measurement: association by literature curation

Genes (193):
AASDHPPT, ACADM, ACAT2, ACO2, ACP1, ACTB, ACTG1, ACTL6B, ACTR1A, ACTR1B, ACTR3, AFP, AHSG, AKR1B1, AKR7A2, ALB, ALDH2, ALDOA, APOA1, ARHGDIA, ARL3, ARPC2, ATIC, ATP5F1A, ATP5F1B,
ATP6V1E1, BLVRB, CALM1, CALM2, CALM3, CALR, CAPZA2, CAPZB, CAT, CBX1, CBX3, CCT2, CCT3, CCT5, CCT6A, CCT7, CDC42, CFL1, CKB, COTL1, CRMP1, CRYM, CZIB, DDAH1, DDAH2,
DPYSL2, DPYSL3, DPYSL5, DSTN, DYNC1I2, ECH1, ECHS1, EEF2, EIF3I, EIF4A3, EIF5A, ENO1, ENO2, ERP29, ESD, FABP7, FH, FSCN1, FUBP1, GANAB, GAPDH, GATD3, GDI1, GLUD1, GPD2,
GRB2, GSTM2, GSTP1, H2BC14, HBG1, HBG2, HNRNPA2B1, HNRNPA3, HNRNPC, HNRNPH1, HNRNPH3, HNRNPK, HNRNPL, HSP90AA1, HSPA1A, HSPA1B, HSPA4, HSPA5, HSPA8, HSPA9, HSPD1, IDH1, IDH3A, IMMT, INA,
ITPA, LDHB, LGALS1, LMNB1, MAP1B, MC1R, MDH1, MPST, NAGK, NDUFS1, NDUFS3, NME1, OXCT1, P4HB, PA2G4, PAFAH1B2, PARK7, PCBP1, PCMT1, PDIA3, PDXP, PEBP1, PGAM1, PGK1, PGLS,
PHB1, PITPNA, PKM, PPA1, PPIA, PPP2R1A, PRDX1, PRDX2, PRDX3, PRDX4, PRDX6, PRPS1, PRSS1, PSMA1, PSMA2, PSMA7, PSMB2, PSMB3, PSMB6, PSMC2, PSMC3, PSMD14, RACK1, RAN, RPSA,
RUVBL1, SELENBP1, SEPTIN11, SEPTIN2, SEPTIN5, SERPINA1, SNORA29, STIP1, STMN1, STRAP, SYNCRIP, TAGLN3, TARDBP, TF, TIMM50, TMOD2, TMOD3, TOMM40, TPI1, TPM4, TTR, TUBA1A, TUBA1B, TUBA1C, TUBB,
TUBB2A, TUBB2B, TUFM, TXN, TXNL1, UBA1, UBE2D2, UBE2N, UCHL1, UQCRC1, UQCRC2, VDAC1, VDAC2, VIM, WDR1, YWHAE, YWHAG, YWHAZ
